Organism: Homo sapiens
Source: miEAA, miRBase Seed family mature

microRNAs (1):
hsa-miR-196b-3p

microRNA set: CGACAGC
